cellular response to superoxide (GO:0071451)
Caenorhabditis elegans, WormEnrichr library GO Biological Process AutoRIF Predicted zscore

Set type: genes predicted for the term from their co-expression with genes already linked to it

Genes (200):
acy-3, inx-1, sup-1, camt-1, C03H5.6, jnk-1, mfsd-6, plc-1, sipa-1, hif-1, xbx-5, F19C6.3, tpa-1, dlk-1, lin-14, nssp-60, K02A6.3, qui-1, kcc-2, W05B5.1, cal-4, glb-25, gpcp-1, T13H5.1, slo-1,
pitp-1, lec-3, trk-1, slo-2, F21D12.3, unc-9, lev-10, aat-5, H01G02.3, sbt-1, dgk-5, gbb-2, sol-1, K05F1.6, dmsr-1, bam-2, daf-5, feh-1, rbf-1, kcnl-1, unc-10, cdka-1, cka-2, pde-3, nlp-13,
jph-1, arcp-1, unc-58, nep-11, aex-3, cpna-5, unc-18, exc-7, C14A4.12, F37A8.5, dop-5, unc-53, nrx-1, K09E9.4, spv-1, lin-18, F20D6.8, zfh-2, egl-8, kin-1, pxl-1, dyc-1, F10E7.9, unc-13, shk-1,
M03C11.1, cha-1, nhr-88, nhr-1, aexr-3, pde-1, unc-7, egl-19, seb-3, snt-4, T01E8.1, pdf-1, kin-29, cdk-14, hlh-30, lgc-39, F32B5.6, jip-1, soc-2, unc-41, dmsr-8, bug-1, unc-79, DH11.5, kin-2,
F07H5.4, unc-49, T28D6.5, lim-9, ccb-1, unc-103, egl-10, unc-64, clip-1, F32B5.7, tom-1, T28D6.4, nrsn-1, unc-80, ras-1, marc-5, abts-3, madf-9, pef-1, T12A7.2, R13H4.5, gpa-7, F28C1.3, ZK470.2, Y9C2UA.1,
glc-3, Y54G2A.26, rgs-6, pghm-1, frm-3, T07F12.4, gar-2, F28E10.1, prhg-1, nssp-70, Y43E12A.2, nfki-1, ncx-4, unc-2, dop-2, ckr-2, nlp-8, olrn-1, ptp-1, F46G10.2, unc-1, ncs-2, unc-36, glb-24, rab-3,
dyn-1, C29H12.6, klp-4, nep-21, syd-1, ceh-18, eat-4, VM106R.1, twk-17, nlp-14, tag-180, tax-6, nca-2, rpy-1, pde-4, frm-8, zyx-1, fmil-1, cmk-1, madd-4, nhr-40, kvs-3, aex-6, gbb-1, C26D10.6,
clh-2, exp-2, arrd-17, mig-39, ccch-1, ptl-1, tmc-1, pdfr-1, shl-1, ZC581.9, nlg-1, ilcr-1, mef-2, unc-14, mpz-1, unc-43, tyra-3, pde-6, sem-4, nep-26, hda-4, saeg-1, H10E21.5, gfrl-1, ida-1
